Organism: Homo sapiens
Source: Enrichr library Rummagene signatures
Set type: gene sets mined from supplementary tables of open-access papers
Resource: https://rummagene.com/

Labelled down (91):
ABCB6, ACACB, ACADL, ACADS, ACTN2, ACY1, ARG2, ARPC3, ATP1A2, ATP2A2, ATP5F1A, ATP5F1B, ATP6V1H, BMPR1A, CA14, CACNA2D1, CAMK2D, CDKN1A, CFL2, CKMT2, COQ5, COX7C, CPT1B, DAD1, DCN,
DDO, DHDH, DLD, DLST, ECI2, FABP3, GADD45A, GMPR2, GOT2, GPX1, GPX4, HADH, HADHA, HSD17B4, HSP90AB1, HSP90AB3P, HSP90B1, HSP90B2P, HSPA5, IDH3A, IDH3B, LDHB, LYPLA1, MAGED1, MEF2C,
MYH2, MYH7, MYL11, MYL2, NDUFB9, NDUFS2, NDUFV2, OGT, PCK2, PDK1, PHGDH, PLA2G7, PLN, PPA1, PPARGC1A, PPP1CB, PPP2CA, PPP2R1A, PSMA4, PSMC1, QDPR, RAP1A, RPL14, RPLP0, RPLP0P6,
RPSA, RPSA2, SEMA6C, SETDB1, SHMT2, SLC25A5, SPRY2, SSB, STX7, TAF5, TP53, TUBA4A, TYK2, UBE2W, YWHAH, YWHAZ

Gene list: PMC3102668-pone.0019774.s021.xls-LR7 Vs LR6-down Regulation-Human Gene
Study: PMC3102668
